Organism: Mus musculus
Source: ChIP-Atlas target genes
Method: ChIP-seq peaks within 1 kb of the transcription start site, averaged over public experiments; at most 1,000 genes are listed

Genes ranked by mean peak score (1000):
Ski, Acin1, 1700123O20Rik, Slc17a8, Dhrs9, Camp, Myl4, Cdc27, Yipf6, Fcrlb, Tada1, Sun1, Tmem80, Deaf1, Tank, Fblim1, Cst3, Fas, Tnfaip6, Tnfaip3, Lims1, Sh3bp4, Hjurp, A730008H23Rik, Ifi204,
Gna11, Lsp1, S100a3, Stk40, Slc45a4, Asmt, Prss22, Pgk1, Slc38a7, Creb5, Lmna, Tnfsf13b, Itgb7, Rtn4, Aox1, Il6ra, Pde2a, Pgghg, Commd3, Nek6, Trib1, Nt5dc3, Irf2, Rmc1, Cacul1,
Oasl1, H2aj, Mideas, Srxn1, Nab1, Dph5, Or10aa1, Emp3, Ifi211, Ssc5d, Adgre1, Ubd, Dynlt1b, H1f8, Cetn4, Bbs12, Atrnl1, Eps8, Tnni2, Hnrnph1, Nfkbia, Kbtbd7, E2f8, Gramd1b, Tlr4,
Osmr, Arhgap24, Glt8d2, Mta2, Osbpl9, Atg10, Ltbr, Dram1, Pik3r2, Ndrg1, Spag9, Il1r1, Angpt1, Adamtsl4, Enthd1, Ebi3, Dusp2, Clcn3, Osgin1, Jak2, Camkk2, Ticam1, Emp1, Vim, Slc29a1,
Fam50b, Ap4e1, Gbp2, Rnf216, Dclre1c, Kdm3b, Ubb, Slc25a45, Tmem229b, Hal, Spty2d1, Clec4a1, Sbno2, Frat2, Pdlim2, Nr1d1, Tmcc3, Orai2, Tmem150b, Ddit3, Cela1, Tagln2, Clcf1, Pcgf5, Olr1,
C1qa, Sertad2, Gpr84, Birc3, Aebp2, Baalc, Naaa, Ahcyl2, Krt80, Ifnar1, Gm4861, Zc3h4, C1qc, Filip1l, Arhgap18, Arid5a, S100a10, Mocs1, Plec, Il6, Cdk4, Gas2l3, Tle6, Shtn1, Fam168a,
Gpat3, U2af2, H2-Q9, H2-Q7, Sorbs1, Dennd4a, Adamts13, Cltc, Cnpy3, Sfr1, Slc35e4, Pea15a, Arsg, Ca13, Isg20, Rcan1, Cyp4f18, Slc39a13, Ctse, Ralgds, Hrh1, Dynlt2b, Slc17a5, Mindy2, Art3,
Meig1, Rhog, Fam107b, Klra2, Slc39a1, Dennd4b, Nfkbiz, Ehd1, Tbce, Creb1, Tyrobp, Slc16a6, Lgals3, Dynlt2a2, Dynlt2a3, C1qb, Apon, Ets1, Sptan1, Polm, Dnmt3l, S100a4, Cd40, Iqgap3, Pira2,
Kifc1, Gusb, Wdr36, Clec4a2, Adcy7, Pira1, Prr5l, Pdss1, Eif4e, Eif4g3, Extl3, Clec12a, Dclk1, Fam110a, Qtman, Gns, Asap1, Gpr35, Itih1, Bbs5, Lpxn, Soat2, Dmpk, Sspn, Sh2b3,
Nrbf2, Cd300lf, Scrt2, Arl14ep, 2300009A05Rik, Postn, Tomm20, Pirb, Slc25a24, Tpbg, Sh3glb1, Rchy1, Nlrp1b, Mt1, Trim56, Rel, Galnt9, Cflar, Opa3, Sh3tc1, Gm17455, Fbxo4, Hdac7, Tnfrsf12a, Tcte3,
Cyld, Mia2, Klf10, Tspan4, Echdc3, Scd4, Mark2, Pcnx4, Khdc4, Malt1, Oxsm, C1s2, Nacc2, Atp1a3, Tsku, Nr4a2, Zfp91, Capg, Ssbp2, Ncf4, Il1rn, Abhd11, Phldb1, Gm14137, Dpy19l4,
Fcer1g, Chid1, Hibch, Cast, Slc35f5, Abhd1, Serpinb8, Fbxo6, Ftl1, Ermardl2, Col12a1, Cfap126, Csf1, 2010003K11Rik, Zmym6, Sfxn3, Ferry3, Cutc, Cox15, Cdt1, Usp10, Txnrd1, Cd151, Atat1, Rnf38,
Nme1, Tor4a, Rab11fip1, C5ar2, Sestd1, Cd63, Pira6, Pvr, Gsto1, Ptgs2, Pira7, Pira4, Pira11, Gm14548, D16Ertd472e, Micall1, Rad51ap1, Dpep2, Acot7, Bltp2, Fbxw7, Fmn1, Dynlt1f, Dynlt1c, Lair1,
Elmod2, Fam111a, Mpp4, Ermardl1, Prnp, Prn, Lin54, Cyth1, Usf1, Trpm3, Tmem65, Gtf2a1, Ccdc107, Cnksr3, Ap2a2, Acaa1a, Uba7, Ufl1, Nckap1l, Nlrp3, Pate1, Snx27, N4bp3, Fcgr4, Atosa,
Upp1, Ptpn12, Cmklr1, Lrrc8b, Ankrd1, Kat6a, Irf5, Znrf3, Spen, Mast2, Smim3, Ifit3b, Got2, Zyx, Medag, Vdr, Bach1, Rabgef1, Gucy2g, Hivep1, Rsad1, Il1b, Slf2, Gbp7, C3,
Pla1a, Ampd3, Itgb1, Myd88, Ip6k2, Tet3, Amz2, Nadk, Gsk3b, Tbc1d1, Furin, Igsf6, Depdc5, Pip4p2, Ermard, Tubb6, Ppp2ca, Omd, Pip5kl1, Or4e2, Rab3gap2, Ugt1a6a, Ltbp1, Naa35, Rhoq,
Ipo5, Polg, Mtmr14, Cyrib, Cd302, Snf8, Sgms1, Isy1, Anxa7, Tpd52l2, Cav2, Ist1, Nupr1, Akr1b8, Inpp5f, Slc6a12, Csrnp1, Cbx5, Rras, Klhl33, Tjp2, Slc15a3, Prkag1, Eif4a1, Rffl,
Coa3, Catsperg1, Ankmy1, Ttc39a, Ifitm6, F5, Abcb8, Slfn2, Atf3, Tpd52, Asgr2, Nfkbie, Rin1, Clec4e, Rrad, Ahnak2, Trex1, Rassf8, Trim47, Map3k6, Ankrd40, Eogt, Map3k7cl, Zfat, Maff,
Ercc4, Phlda1, Tnrc6b, Celf2, Cmpk2, Camta1, Zfp697, Naa80, P2ry14, Siral2, Tpt1, Etnk1, Neil1, Kctd11, BC049762, Tcf12, Ap5s1, Vegfd, Smim14, Fchsd2, Eps15, Cybrd1, Thrap3, Nup155, N4bp2l1,
Manbal, Tlr9, Usp12, Gcnt2, Pipox, P2rx6, Lrrc74b, Mapk6, Rbm39, Cd276, Rapgef3, Mtf2, Il18rap, Ahnak, Iqcn, Smpd3, Arrdc2, Synj2, Erp29, Ifi203, Rab29, Cox18, Mmp19, Stat1, Shld2,
Haspin, Glud1, Kdm3a, Mfsd12, Kcnab1, C3ar1, Gtpbp10, Gramd1a, Denr, Nudt9, Ifngr2, Them4, Nfkb1, Cxcl10, Tnpo1, Mctp1, Slc14a1, Arid3a, Icam1, Rpl10a, Prkrip1, Polr2e, Rnf13, Map3k8, Pde8a,
Klhdc10, Grk3, Ctbs, Ifi205, Ccl2, Orc4, Mbd5, Plin4, Pcca, Klhl24, Med23, Rrp9, Parp3, Snrpd3, Gucd1, Dynlt4, Cenpu, Ints10, Mob4, Gpbp1, Atp9b, Uchl5, Ro60, P2ry6, Ccnt2,
Hmox1, Calhm5, Mterf1a, Hgf, Kif23, Plat, Tnfaip8, Nup54, Myl6b, Lmbrd1, Stx11, Stat3, Lrrn4cl, Blcap, Uap1, Smad6, Ube2f, Rnf149, Plekhn1, Cln3, C1s1, Apobr, Emilin1, Ifrd1, Rbms2,
Alg9, Ctsz, Ccl24, Faf1, Erich1, H3f3b, Rassf5, Opn3, Mterf1b, Apol7a, Zfand5, Arl8b, Arap1, Ubap2l, Ltap1, Rela, Rbm25, H2-Q8, H2-Q6, Ahi1, Stx16, Lamc1, Ep300, Ark2n, Tgfbr2,
Palld, Efcab14, Cdk14, Prr14l, Picalm, Arpin, Zfp41, Dnttip2, Synj1, Rgs18, Spcs3, Ier3, Bank1, Tagap, Flot1, Prmt2ip, Slfn10, Ascc3, Nfam1, Azin1, Slc9a9, Fes, Nbeal1, Ppm1m, Utp3,
Ccny, Marchf1, Trappc9, Cnot10, Rgs14, Rnpep, Sucnr1, Wrnip1, Adgrg1, Plek, Cdip1, Kdm2a, Cers6, Gpd2, Aftph, Epb41l1, Gpr31b, Hmga1, Inpp5a, Psma6, Mical1, Ablim1, Sh3gl1, Myl12a, Gorasp2,
Atp6v0a1, Ptp4a1, Micu3, Gmds, Pnrc1, Mndal, Babam2, Slc25a17, Phf14, Cp, Ubtd1, Mms19, Mt2, Lrp8, Tlr2, Ugt1a6b, Unc119, Dpp9, Ift22, Gigyf2, Slc11a1, Ifi44l, Atp2b1, Birc5, St7,
Lrp11, Ywhag, Ier2, Ddx20, Nlrc4, Pex2, Stk38, Ccn2, Hmga1b, Slc49a4, Irf1, Shisa5, Slc6a19, Pnp, 1110002E22Rik, Fam3c, Lonp2, Akap7, Pdxk, Rbks, Atp8b3, Plekhf2, Dhrs7, Hbp1, Stmp1,
Cdkl4, Wdr45b, Atic, Fbxl3, Tes, Sde2, Itprip, Herpud2, Spi1, Ift46, I830077J02Rik, Nfe2l2, Ulbp1, F2r, Gas7, Dnajc5b, Rnf125, Irak3, Btbd19, Aff1, Ppm1f, Jmjd1c, Gbp3, Coq8b, Tacc1,
Mrps33, Hilpda, Hspa1l, Hspa1a, Cfap20, Ncbp3, Hscb, Chek2, Crebbp, Atxn2l, Snx10, Samd9l, Fam117b, Dhx16, Nopchap1, Sprr1a, Tbc1d13, Marf1, Prdx1, Itga4, Atosb, Hif1a, Vta1, Synpo, Oser1,
Ddb2, Atg5, Psap, Socs1, Uspl1, Ctrc, Ifit1bl1, Smpdl3a, Slamf8, Btg2, Tax1bp3, Emc6, Pdcd6ip, Limd2, Lmbr1, Cbl, Cd53, Rad23b, Arhgap11a, Akap10, Micall2, Zcchc4, U2surp, Nr4a1, Rhobtb1,
Arhgef2, Vnn3, Ube2n, Gpatch2l, Tbck, Dnajb2, Aimp1, Dhrs11, Psmd12, Inpp5k, Gas2, Hps6, BC029722, Ggnbp2, Hint3, Sun2, Cntd1, Mapre2, Lyl1, Actr3, Casp4, Sphk2, Vps4b, Med4, Lrtm1,
Acvr1, Slc31a1, Fkbp15, Zmynd8, Cenpa, Abcg2, Rc3h1, Pold4, Casp12, Tlr6, Trim13, Tpk1, Emc7, Eif4ebp1, Bcl9l, Abhd18, Mcemp1, Rab43, Kifc5b, Clec4a3, Mmaa, Hspb7, Ly6a, Mcc, Pmp22,
Tbc1d10c, Klf3, Resf1, Kxd1, Riok2, Drc8, Klhl21, Ikzf1, Timcc, Milr1, Clic4, Ppp1ca, Ccdc9b, Prkag2, Tbc1d14, Nmt2, Susd6, Acsl1, Nomo1, Cdh10, Zhx3, Pot1a, Lgals8, Prkra, Rps6ka4,
Rnase10, Lrrc49, Wdr70, Rab5a, Ptpro, Nat9, Micu1, Lrrc10b, Rab1a, Apbb1ip, Steap3, Itgb1bp1, Cpsf3, Ubxn1, Slc35b2, Krtap9-21, Slc25a25, Ccdc134, Agmo, Gjb4, Degs1, Trf, Slc44a3, Ubac2, Galntl5,
Foxp1, Fancc, Lsg1, Vps29, Rad9b, Ube2q1, Sh3bp2, Htra2, Epb41l2, Gpatch8, Ifitm2, Clic5, Zswim4, Ikzf5, Acadsb, Psma4, Nsun6, Arl5b, AY074887, Srebf2, Thnsl1, Enkur, Podnl1, Phf11b, Phospho1,
Dusp5, Cyp4v3, Anapc4, Pelo, Mtmr3, Pcyt1a, Btc, Acoxl, Zfp560, Eeig2, Atxn7l1, Nfe2, Zkscan6, Mocos, Apba1, Vps18, Pkig, Mgst2, Atxn7l3, Pdzd9, Setx, Rps3a1, Nfat5, Ccnl1, Snapc2,
Fxyd5, Aldh3b1, Crem, Arhgap9, Fam53c, Tifa, Casp8, Col8a1, Dennd1b, Tdrd7, Bcl10, Polr1has, Polr1h, Mgst1, Caap1, Traf3ip3, Wdfy4, Acad9, Nlrp1a, Sbf2, Zfp775, Sipa1l1, Pex3, Adat2, Rasgef1b,
Aebp1, Fbp2, Dapp1, Apoe, Arb2a, Ptpn22, Rara, Eef1g, Socs3, Sh3kbp1, Pold3, Tomm40, Zfp317, Usp28, Ilf3, Runx2, Mapk14, Dnpep, Zfp64, Matcap1, Zfp944, Zfp758, Cfp, Sdc4, M6pr,
Diaph1, Erbin, Mrpl34, Fstl1, Abhd8, Adnp, Acer3, Cds2, Eif3j2, Eif3j1, Peli1, Psmb10, Hif1an, C1galt1, Arl6ip5, Hexim2, Sytl2, Slc7a11, Thbs1, Strn, Slc10a6, Golga5, Dcaf12, Myadm, Tapbp

Factor: Arid1a (AT-rich interaction domain 1A)
